# Astrocyte, Cerebral motor cortex

Organism: Mus musculus
Source: CellMarker 2.0
Tissue: Cerebral motor cortex
Condition: normal

Marker genes (1):
- Rbfox3 (RNA binding protein, fox-1 homolog (C. elegans) 3): reported as NeuN; experiment (PMID 30936556)

Cell Ontology: CL:0000127
Papers: Molecularly defined cortical astroglia subpopulation modulates neurons via secretion of Norrin. Nature neuroscience 2019 (PMID 30936556)
